Organism: Homo sapiens
Source: Harmonizome dataset CTD Gene-Chemical Interactions
Set type: chemical
Association: gene-chemical associations by manual literature curation
Measurement: association by literature curation

Genes (22):
- ABCB1 (ATP binding cassette subfamily B member 1)
- ABCC1 (ATP binding cassette subfamily C member 1 (ABCC1 blood group))
- ABCG2 (ATP binding cassette subfamily G member 2 (JR blood group))
- BIRC5 (baculoviral IAP repeat containing 5)
- CASP3 (caspase 3)
- CASP8 (caspase 8)
- CASP9 (caspase 9)
- DPYD (dihydropyrimidine dehydrogenase)
- EGFR (epidermal growth factor receptor)
- ERBB2 (erb-b2 receptor tyrosine kinase 2)
- ERBB3 (erb-b2 receptor tyrosine kinase 3)
- FAS (Fas cell surface death receptor)
- FASLG (Fas ligand)
- IL6 (interleukin 6)
- IL6R (interleukin 6 receptor)
- NPPA (natriuretic peptide A)
- PML (PML nuclear body scaffold)
- RARA (retinoic acid receptor alpha)
- S100P (S100 calcium binding protein P)
- SOD2 (superoxide dismutase 2)
- TOP2A (DNA topoisomerase II alpha)
- TYMP (thymidine phosphorylase)

Gene list: Epirubicin
Link: http://ctdbase.org/detail.go?type=chem&acc=D015251
